Organism: Homo sapiens
Source: Enrichr library Rummagene signatures
Set type: gene sets mined from supplementary tables of open-access papers
Resource: https://rummagene.com/

Labelled up (19):
- ARID1A (AT-rich interaction domain 1A)
- ATF5 (activating transcription factor 5)
- CBFA2T3 (CBFA2/RUNX1 partner transcriptional co-repressor 3)
- HBEGF (heparin binding EGF like growth factor)
- JADE2 (jade family PHD finger 2)
- LPCAT3 (lysophosphatidylcholine acyltransferase 3)
- MED25 (mediator complex subunit 25)
- NUAK1 (NUAK family kinase 1)
- OAS2 (2'-5'-oligoadenylate synthetase 2)
- P2RY6 (pyrimidinergic receptor P2Y6)
- PHF2 (PHD finger protein 2)
- PRDM10 (PR/SET domain 10)
- SMPDL3B (sphingomyelin phosphodiesterase acid like 3B)
- SPG21 (SPG21 abhydrolase domain containing, maspardin)
- TNK1 (tyrosine kinase non receptor 1)
- VILL (villin like)
- ZIC1 (Zic family zinc finger 1)
- ZNF692 (zinc finger protein 692)
- ZNF710 (zinc finger protein 710)

Gene set: PMC7843016-pone.0246106.s007.docx-0-TSA Down Da Up
Study: PMC7843016
